Organism: Homo sapiens
Source: miEAA, miRPathDB GO Biological process mature

microRNAs (1):
- hsa-miR-324-5p

microRNA set: cellular response to cisplatin
